Fam227a
Mus musculus, miEAA, miRTarBase mature

microRNAs (34):
- mmu-miR-106a-5p
- mmu-miR-106b-5p
- mmu-miR-10a-5p
- mmu-miR-10b-5p
- mmu-miR-1192
- mmu-miR-1195
- mmu-miR-1199-5p
- mmu-miR-141-3p
- mmu-miR-142a-5p
- mmu-miR-17-5p
- mmu-miR-200a-3p
- mmu-miR-20a-5p
- mmu-miR-20b-5p
- mmu-miR-3082-5p
- mmu-miR-3089-5p
- mmu-miR-30a-5p
- mmu-miR-30b-5p
- mmu-miR-30c-5p
- mmu-miR-30d-5p
- mmu-miR-30e-5p
- mmu-miR-329-3p
- mmu-miR-339-5p
- mmu-miR-340-5p
- mmu-miR-362-3p
- mmu-miR-384-5p
- mmu-miR-450b-5p
- mmu-miR-466f-3p
- mmu-miR-466i-3p
- mmu-miR-495-3p
- mmu-miR-5135
- mmu-miR-592-5p
- mmu-miR-669b-5p
- mmu-miR-669n
- mmu-miR-93-5p
